Organism: Mus musculus
Source: Rat Genome Database disease ontology annotations
Evidence codes: IAGP association of genotype and phenotype; ISO sequence orthology

Genes annotated directly (2):
- Ift140 (intraflagellar transport 140): IAGP from MouseDO; ISO from OMIM; ISO from ClinVar PMID:16199547
- Wdr19 (WD repeat domain 19): ISO from ClinVar PMID:25741868

Disease: short-rib thoracic dysplasia 9 with or without polydactyly
An asphyxiating thoracic dystrophy that has material basis in homozygous or compound heterozygous mutation in the IFT140 gene on chromosome 16p13.
Identifier: DOID:0110097
Synonyms: conorenal dysplasia; conorenal syndrome; Mainzer-Saldino chondrodysplasia; Mainzer-Saldino disease; Mainzer-Saldino syndrome; MZSDS
Parent terms: is a asphyxiating thoracic dystrophy; is a autosomal recessive disease; is a cerebellar ataxia; is a retinitis pigmentosa
